Gene set: MP_UTERUS_HYPOPLASIA
Species: Mus musculus
Database: MSigDB 2026.2.Mm, Mammalian Phenotype Ontology
Description: decrease in the number of normal cells in normal arrangement in the uterus, typically resulting in decreased size
Exact source: MP:0001121

Members (16):
Ap3b1, Cenpb, Cga, Cyp19a1, E330023G01Rik, Esr1, Fancc, Ggt1, Gnrhr, Kiss1r, Lbr, Lhb, Lmx1a, Pax8, Sgpl1, Vdr
